Set: parasitic
Species: Homo sapiens
Database: Harmonizome dataset GeneRIF Biological Term Annotations
Set type: biological term
Association: gene-biological term associations from literature-supported statements describing functions of genes
Measurement: association by literature curation

Genes (13):
- HP (haptoglobin)
- TACR1 (tachykinin receptor 1)
- ALAD (aminolevulinate dehydratase)
- EIF2AK2 (eukaryotic translation initiation factor 2 alpha kinase 2)
- IFNG (interferon gamma)
- IL9 (interleukin 9)
- TLR9 (toll like receptor 9)
- NFKB1 (nuclear factor kappa B subunit 1)
- CD14 (CD14 molecule)
- KIR3DL1 (killer cell immunoglobulin like receptor, three Ig domains and long cytoplasmic tail 1)
- KIR3DS1 (killer cell immunoglobulin like receptor, three Ig domains and short cytoplasmic tail 1)
- FOXP3 (forkhead box P3)
- KIR2DS4 (killer cell immunoglobulin like receptor, two Ig domains and short cytoplasmic tail 4 (gene/pseudogene))
